Organism: Homo sapiens
Source: Enrichr library PFOCR Pathways 2023
Set type: genes read from a pathway figure of a published paper
Resource: https://pfocr.wikipathways.org/

Genes (10):
- ATM (ATM serine/threonine kinase)
- ATR (ATR checkpoint kinase)
- BRCA2 (BRCA2 DNA repair associated)
- FANCD2 (FA complementation group D2)
- FEN1 (flap structure-specific endonuclease 1)
- PCNA (proliferating cell nuclear antigen)
- POLE (DNA polymerase epsilon, catalytic subunit)
- RPS3 (ribosomal protein S3)
- TDG (thymine DNA glycosylase)
- TDG-PS

Gene set: PMC2688755 F2
Study: PMC2688755
